PMC4686761-ncomms10068-s4.xlsx-TableS3A-KO Down specific-Supplementary Data 3A - Expression Of Down-Regulated Genes 1 5 Fold Change Specifically In NSC PTEN- - Lenti Luc Vs NSC PTEN Lenti Luc
Homo sapiens, Enrichr library Rummagene signatures

Study: PMC4686761
Set type: gene sets mined from supplementary tables of open-access papers
Resource: https://rummagene.com/

Labelled down (364):
A2M, ABCA8, ADAMTS12, ADGRG6, AFF2, AFF3, AHNAK, AK5, ALCAM, ALDH2, ANGPT1, ANKRD1, ANKRD33B, ANXA1, ANXA2, ANXA2P2, ANXA4, ARHGAP29, ARHGAP42, ARID3A, ASGR1, ATP1B2, AXL, B4GALT6, BAALC,
BAMBI, BCAM, BCAR3, BCHE, BLCAP, BMP5, BMP7, BOK, CACNA2D1, CACNG8, CADM1, CALD1, CAST, CAVIN1, CBR1, CCDC184, CCDC80, CCND1, CDH3, CDH4, CDH6, CDH8, CELSR1, CHD1, CLMP,
CMBL, CMTM8, COL1A2, COL2A1, COL3A1, COL5A1, COL5A2, COL6A2, COLEC12, COTL1, CPNE2, CRISPLD1, CSRNP3, CTDSP2, CUEDC1, CYGB, CYP26A1, CYRIA, CYYR1, DDB2, DIO3, DIPK2A, DKK3, DLC1, DNAJC1,
DPPA4, DSC2, DSEL, DSG2, DTX3, DUSP6, DYNLRB1, EEF1A2, EFCC1, EGFR, ELF4, ELOVL4, ENOX1, EPB41L1, EPB41L2, EPB41L3, EPHA2, EPPK1, ETV4, EVC, EXOC2, F11R, FBLN1, FGF19, FHL1,
FILIP1L, FN1, FOSL2, FOXA1, FOXA2, FOXJ1, FRMD3, FST, FSTL5, FZD1, FZD6, GALNS, GALNT11, GAS7, GASK1B, GDF6, GDPD2, GFRA2, GLI1, GNAI1, GPC4, GPC6, GPD2, GPM6B, GPRC5C,
GRIK3, GRIN2B, GSE1, GUCY1A2, HAS2, HBEGF, HEG1, HES1, HHIP, HK1, HOXA3, HOXB3, HOXB4, HSPA12A, HTR1D, ID3, IDS, IFFO2, IGF1R, IGF2, IGFBP4, IGFBP5, IGSF9, IL13RA2, IL6ST,
ILDR2, INKA2, IQGAP2, IRS1, IRS2, ITGA9, ITGB5, ITPRIP, KCNMA1, KCTD1, KIF26A, KITLG, KLF3, KLF6, KLHDC8B, KLHL20, KLHL5, KPNA1, KRT18, KRT8, L1CAM, LAMB1, LBH, LDB2, LEF1,
LGALS3BP, LINGO1, LITAF, LMNA, LONRF2, LPL, LRAT, LRATD2, LRIG3, LRP10, LRP2, MAFK, MAML2, MAML3, MAP3K1, MDFI, MDM2, ME1, MEF2C, MEST, MLC1, MLEC, MLIP, MMP14, MMP2,
MMRN1, MN1, MRS2, MSX2, MTSS2, MXRA8, MYOF, NANS, NAV3, NCOR2, NEBL, NECAB2, NEUROD1, NGFR, NHS, NID2, NKD1, NKX6-1, NPTX1, NPTX2, NRIP1, NTN1, NUAK1, OLFM2, OLFML2B,
PACSIN3, PALM2AKAP2, PALMD, PAM, PCDH10, PCDH9, PCOLCE, PCSK1N, PDE1A, PDE3A, PDLIM1, PDZRN3, PERP, PGF, PGPEP1, PIEZO2, PIM1, PKNOX2, PLAGL1, PLCD1, PLEKHA5, PLEKHG3, PLOD2, PLS3, PLSCR5,
PLTP, PLXDC2, PNPO, PON2, POU3F1, PREX1, PROS1, PTCH1, PTEN, PTGR3, PTN, PTX3, PXDC1, PYCR1, RAB11FIP4, RAB32, RAB34, RAMP1, RAPGEF5, RBMS1, RBP1, RCAN2, RFTN1, RNF220, RRM2B,
S1PR3, SAMD5, SBF2, SCUBE1, SDCBP, SEL1L3, SELENOP, SEMA3C, SEMA6A, SERINC5, SERPINF1, SH3BP4, SHANK2, SHC3, SHISAL1, SHROOM2, SIM2, SKAP2, SLC20A2, SLC40A1, SLC7A11, SLIT1, SLIT2, SLIT3, SMARCA2,
SNED1, SNX7, SORCS3, SOWAHC, SOX8, SP5, SPOCK2, SPSB4, SRGAP2, STC2, STK32B, SULF1, SULF2, SYNDIG1, SYNE1, TCIM, TEX2, TFCP2, TFF3, TGM2, TIMP3, TMEM132C, TMEM158, TMEM200A, TMEM65,
TMOD3, TMTC2, TNFRSF10A, TNFRSF10B, TNFRSF10C, TNFRSF10D, TNFRSF19, TNS3, TOX2, TP53INP1, TSHZ1, TSHZ2, TSHZ3, TTYH2, TUBA1C, TUT4, UBASH3B, UGP2, USP2, VANGL1, VSTM2L, VSX2, VXN, WASF2, WFDC1,
WFS1, WLS, WNK2, ZFP36, ZIC1, ZMAT4, ZNF266, ZNF486, ZNF506, ZNF561, ZNF562, ZNF679, ZNF722, ZNF735
